Organism: Homo sapiens
Source: miEAA, SM2miR mature

microRNAs (7):
hsa-miR-148a-3p, hsa-miR-451a, hsa-miR-328-3p, hsa-miR-27a-3p, hsa-miR-1291, hsa-miR-519c-3p, hsa-miR-27b-3p

microRNA set: Bilobalide
